Organism: Mus musculus
Source: MSigDB 2026.2.Mm, Mammalian Phenotype Ontology

Members (1446):
Obox7, Zscan21, Aldh18a1, Pgap6, Usp29, Cdh1, Mllt6, Nfkbiz, E2f6, Ank1, Pak4, Krt2, Slc27a3, Atp13a1, Tmprss6, Hmgb1, Ptgdr, Krt6a, Aspn, Rpl5, Calcrl, Tab2, Pabpc5, Ednrb, Tcirg1,
Sox10, Ercc3, Adk, Sdr9c7, Aspg, Aloxe3, Pnisr, Rela, Cdk11b, Lrp6, Pdpn, Zfp148, Slc39a13, Sult1a1, Meak7, Pdik1l, Igfbp7, Klhl1, Mpzl3, Cyp2d22, Mta2, Pja1, Akap13, Gfra2, Awat2,
Prdx1, Gpd1, Lama4, Fgf10, Ddx39a, Gja1, Mcm3, Ifit3, Tfpi, Pja2, Nuggc, Flt4, Dbt, Gfra1, Pcmtd2, Pgbd1, Slco4c1, Elovl4, Crebbp, Chchd1, Dhfr, Paqr3, Lamb3, Lep, Ebp,
Drgx, Gpcpd1, Prss35, Ascl5, Axin2, Alg6, H2bc4, Psca, Aip, 1700034E13Rik, Grik3, Ahr, Nnmt, Itgb8, Frey1, Hcfc1, Zfp141, Cd34, Fosb, Psmb11, Tcf21, Fkbp4, Pcm1, Wdr49, Nelfa,
Fam83h, Chd5, Zfp831, Lipt1, Tagln2, Ercc1, Casz1, Pxk, P3h4, Slc25a1, Wdr1, Cct5, Lgr6, Ddrgk1, Srsf5, Myo5b, Ska1, Evc, Fgf13, Clock, Ryk, Rad50, Syne2, Vangl1, Plcd1,
Fbxo11, Ppfibp2, Prkca, Rarg, Nsun2, Dll1, Reln, Smpdl3a, Cdca7l, Rps19bp1, Shprh, Casp14, Mtap, Krt36, Chrnd, Krt27, Mical2, Plod1, Bmp6, Ptgs2, Ppp2r5a, Tgfa, Tnfrsf11b, Ubxn7, Sla2,
Abhd17c, Aif1l, Camk2a, Parp2, Sfn, Xk, Ubp1, Mmp2, Pbk, Ovol1, Tmem121b, S1pr3, Jak2, Lmo4, Map3k1, Ubl4b, Arih2, Rab27a, Trib1, Otogl, Dpt, Cisd2, Oprl1, Btbd8, Kcnn4,
Endov, Lamtor5, Tsnax, Ldlr, Cdk7, Foxn1, Ksr1, Lamc2, Pak6, Tagap1, Tnip1, Polr3d, Rpl27a, Tmem11, Wnt7a, Fkbp1a, Mocs2, Ikzf1, Ddb1, Edaradd, Dse, Edar, Agap1, Cnr2, Or1e32,
Gnptab, Ankrd1, Irak4, Tedc1, Cdc42bpb, Kras, Adamts2, Lipt2, Pdcd10, Lif, Irx6, Arpc1b, Ryr1, Sstr2, Samd1, Pfdn5, Lmf1, Afdn, Tyk2, Rhbdl1, Dnm1l, Nin, Gpr173, Acer1, Hcfc2,
Mmp14, Pdlim7, Mir203, Rps19, Krt35, Runx1t1, Shroom2, Blm, Kif13a, Ifih1, Avpr2, Col1a2, Taok1, Prdm8, T, Marchf2, Parp1, Rapgef2, Ap3b1, Dnase1l3, Crkl, Lhfpl6, Endog, Slc20a1, Tbx1,
Nrde2, Or9g4, Esr2, F3, Popdc1, Pstpip2, Fbxo5, Cd109, Grhl1, Notch2, Creb3l2, Gdap1, Pknox1, L3mbtl3, Lrrtm1, Mcoln3, Slc39a2, Slc6a4, Pum1, Sphk1, Ppp1r13b, Hoxc13, Klk11, Lum, Enpp1,
Ash1l, Rxra, Mgat1, Nfkbia, Ccbe1, Ikbkg, Smg6, Zfp474, Cyp7a1, Syce2, Kif16b, Adar, Anapc15, Nudt19, Socs3, Krt4, Lamp3, Hif1an, Cep85l, Brd9, Aqp2, Hps6, Ipo7, Lrrfip1, Katnal1,
Itgb4, Dsg3, Polr1f, Morf4l1, Gtf2ird1, Bivm, B4galt1, Nek10, Fgf9, Pck1, Ptch2, Ankrd13c, Trim58, Ass1, Thbs1, Mia3, Rplp1, Gls2, Degs1, Entr1, Snap29, Dis3l, Plcb3, Irf2, Nipal4,
Lncpint, Hpdl, Chmp2b, Plk2, Blmh, Polr1b, Pign, Krt5, Rad23b, Slc49a4, Trex1, Fads6, Terf2ip, Mitf, Zfp609, Hs3st3b1, Cav3, Osbp, Rgn, Tmc7, Pan3, Nkapd1, Jak1, Mecom, Hap1,
Adamts17, Ciao2b, Tfap2b, Il1rn, Bdnf, Rsu1, Apbb2, Cask, Trak2, Susd1, Tmod3, Smo, Slc29a3, Fbxo42, Hibadh, Tyro3, Irag1, Aldh3a2, Tom1l2, Zfp644, Bltp1, Cd47, Kcna5, Pkp1, Clec1b,
Zfpm2, Asprv1, Zc2hc1b, Foxp3, Cyp21a1, Gnaq, Bysl, Krt1, Mfng, Npm1, Myh11, Med31, Tmem175, Gzf1, Fech, Sulf2, Mdm4, Brd1, Kcnj1, Tnxb, Lrrc56, Lpl, Ssr1, Ltbp3, Rnf168,
Trp53bp1, Ifne, Bace2, E2f4, Fgf14, Bcl7a, Dnmbp, Tmpo, Hmgn1, Klf1, Jag1, Fsd2, Slc9b1, Larp1, Dop1a, Tmem184b, Spink5, Vps4a, Fam53a, Nfe2l1, C2cd3, Htt, Lmna, Gna13, Stat6,
Ctsa, Chuk, Lox, Kitl, Fbn2, Fads2, Fzd1, Ifngr1, Luc7l, Crim1, Runx1, Ntn3, Il17ra, Frem2, Stim1, Klhdc2, Yy1, Ccl28, Lmo2, Rab39b, Cd36, Slitrk5, Pbx1, Bst2, Ptp4a1,
Lmod3, Spred2, Timp4, Tnfaip3, Ddx6, Pramel13, Cdh5, Atp13a3, Plek2, Cxcl17, Mapkapk3, Tmem278, Itgb1, Sox21, Dppa1, Pax3, Pnkp, Sacs, Pofut2, Fam227b, Fbxo45, Nacc2, Frmd4b, Psma8, Ptchd4,
Cox6b1, Traf6, Flacc1, Ercc5, Tll1, Slc17a9, Kcnh6, Uros, Ascl1, Ptp4a2, Sod2, Pnpla6, Abhd5, Ankrd48, Dnah1, Qars1, Fubp1, Psen1, Fgf20, Srebf2, Cacna1s, Dusp8, Slc10a1, Aadacl4, Stag1,
Gnrh1, Snap25, Cd5, Zfp14, Hook2, Atn1, Map2k4, Tsc1, Zfp469, Kcnh8, Ggnbp2, Abcg2, Fam135a, Spta1, Prss55, Mllt10, Gata1, Mpz, Sod1, Rb1cc1, Ephb4, Slc40a1, Mir100, Cyld, Ptgds,
Galnt3, Errfi1, Diaph3, Uck2, Ing4, Prkdc, Fst, Alk, Ube2w, Ighmbp2, Crmp1, Spink1, Mplkip, Atp2b1, Trappc1, Cebpb, Kdf1, Gsdma3, Ppil1, Sqstm1, Alg10, Soat1, Pou3f2, Ly6e, Bbip1,
Mapk9, Cldn1, Plagl1, Hook1, Sharpin, Bgn, Chrng, Arl16, Col2a1, Fes, Tiparp, Gnasas1, Brca1, Enkur, Gsc, Marchf3, Fbxw7, Npas2, Erlin1, Shank1, Tph2, Slco1b2, Cdsn, Dkc1, Rps12,
Mysm1, Dct, Cpvl, Prg3, Serpinb9, Tars1, Mrgprb2, Itgb3, Dsp, Kif9, Gadd45a, Lef1, Ptch1, Spag9, Sox8, Odaph, Dact2, Cers4, Bex3, Gadl1, Adrb2, Fer, Wdfy3, Myo5a, H4c1,
Lpar4, Pdgfra, Pck2, Ppm1d, Ece1, Ak7, Itgb2, Nav1, Eef1d, Rb1, Neurl4, Mogat2, Chst14, Klf4, Chsy3, Gabrg2, Six1, Gata4, Pkmyt1, Amelx, Aldh9a1, Brd10, Pcca, Dgat1, Adgrl4,
Abca12, Pfkm, Dync1li1, Pcsk9, Inpp5j, Grhl3, Ppp1r13l, Pnpla1, Ifi205, Rnd2, Metrn, Cluh, Coa5, Lypd6, Hoxd1, G2e3, Lrrc51, Cyp26b1, Zfp36l2, Loxl1, Pole2, Gpr25, Snai2, Col1a1, Plppr5,
Cacna2d2, Abo, Qsox1, Hoxb4, Tuft1, Lama3, Krt86, Mrgprx1, Stxbp5l, Loricrin, Emilin1, Lrig3, Cep55, Taar8c, En1, Il17re, Cfap53, Klrk1, Arih1, Fasl, F2, Lhx2, Naa25, Gpr65, Neu1,
Prss54, Slc9a1, Inpp5a, Clrn1, Shisal1, Prr9, Cers3, Ctsl, Extl3, Map3k9, Kif2c, Slc38a7, Gabrb3, Mapk14, Xpo5, Flg, Afg1l, Chd6, Loxl2, Cxcr4, Hps4, Kmt2a, Clic4, Gdpd5, Mtmr6,
Twist2, Cstdc3, a, Sgk3, Gcnt2, Thbs2, Apcdd1, Jarid2, Pou2f1, Tsc2, Cd19, Wbp1l, Lsr, Slc35e1, Gm5148, Ncor1, Pycr2, E2f1, Pnn, Med1, Tmem107, B4galt5, Scd1, Rab23, Fgd5,
Kdm3b, Tnrc6a, Bcl11b, Atp5f1b, Syt7, Rap1gds1, Traf3ip2, Fas, Ambn, Slc30a2, Plekha5, Atp23, Pdgfc, Meis1, Cst6, Sbsn, Bmal1, Gys1, Tfrc, Tulp3, Csgalnact1, Ncoa6, Sepsecs, Hsd3b7, Wrn,
Atf2, Pdx1, Runx2, Gstm4, Lactb2, Lig1, Pds5a, Nemp2, Dipk2b, Mkrn2, Pkp3, Sgpp1, Unc5cl, Cebpa, Jtb, Msmb, Ate1, Napa, Sbk1, Plcb1, Hsd3b6, Senp1, Hps5, Atg14, Atf6b,
Tmem163, Diaph1, Tmprss13, Trim16, Elp1, N4bp1, Angpt2, Asb7, Ptges3, Itpr3, Ctnnb1, Itih5, Hdgfl3, Spata31d1c, Adtrp, Rbl1, Rps20, Hmbox1, Scg5, Ro60, Ercc6, Lgals7, Pou2f3, Ubn2, Ubtf,
Crlf2, Idua, Cand1, Gfi1b, Nhsl2, Egr1, Tmem74, Shmt2, Porcn, Mid2, Cstdc2, Gpsm1, Mymx, Ptgs1, Col17a1, Tcf15, Slc19a1, Fermt1, Cd44, Itgb6, Rmrp, Aph1a, Phka1, Ncf1, Sav1,
Nans, Fancm, Tspan32, Pramel1, Plcl1, Exoc6, Gpx8, Tyr, Ntrk1, Acoxl, Arap3, Nfe2l2, Nphp1, Dcn, Fscn1, Gskip, Abca5, Fgfr1op2, Meis3, Tnf, Naxd, Slurp2, Psmb10, Zc2hc1a, Hspa5,
Chchd2, Tmcc2, Xaf1, Foxj3, Rassf9, Ctps1, Maea, Scd2, Xdh, Foxe3, Tm4sf5, Smad7, Chrna5, Xkr7, Ripk1, Fras1, Garem1, Svep1, Gorab, Efemp1, Rbm10, Cndp2, Pak1ip1, Rasa3, Padi4,
Slc4a1, Cpd, Fbln1, Il22, Tbc1d20, Castor1, Tbk1, Lgr4, Slc45a2, Ttll11, Ptpn6, Mc3r, Pinx1, Btg1, Dpf2, Plscr4, Irf6, Elovl3, Muc5ac, Ash2l, Bloc1s6, Nr1h2, Krt10, Selenot, Polb,
Cul4b, Gjb6, Asah1, Zdhhc13, Sord, Cdkn1a, Slc24a3, Nf1, Xpc, Fbxw20, Cbx5, Abcc6, Prss8, Pdk2, Birc6, Krt72, Anapc13, Rnase13, Dlgap3, Eda, Braf, Ebf2, Nek9, Plau, Aox4,
Sc5d, Foxn4, Atp7a, Mir205, Scn11a, Irgm2, Cep97, Chfr, Mthfd2l, Pthlh, Itsn1, Bloc1s3, Mthfd2, Cacna1g, Rabgef1, Taar8b, Gna11, Nucb1, Glyr1, Btbd16, Pcnp, Adamts9, Ogfod1, Zfp395, Fn1,
Adamts10, Srd5a2, Sall3, Cebpe, Fgfr2, Ppp2r5c, Slc24a5, Recql4, Cdk13, Syna, Megf8, Ngf, Prss33, Fign, Ndufs7, Tal1, Vstm2a, Gna15, Pabir2, Ptger4, Phtf1, Lbr, Efemp2, Slc25a37, Alox12b,
Nprl3, Wdr11, Nfe2, Arhgef2, Chordc1, Col7a1, Alad, Fam210b, Vdr, Xbp1, Aff4, Iglon5, Bloc1s4, Zfpm1, Slurp1, Ern1, Fermt3, Smarcb1, Rnf14, Nt5e, Cpxm1, Kdm3a, Mgrn1, Eif2s1, Paxip1,
Dhx8, Eif2a, Rab2a, Rnase1, Eppin, Trp53, Shank3, Rpe, Slc27a4, Rnf34, Trp63, Cd248, Nt5c3, Tie1, Sp6, Zmpste24, Krt26, Mettl14, Celsr1, Alx4, 1700012B09Rik, Alkal2, Cbs, Dbi, Rad9a,
Csmd3, Ppl, Cbl, Hoxb8, G3bp1, Hoxa13, Mgst2, Xirp2, Zmiz1, Rack1, Limk1, Cxcl12, Eloa, Ybx1, Dmkn, Ltbp4, Tnfrsf1a, Myo10, Hr, Evc2, Epha6, Bloc1s5, Myh10, Tas2r131, Barx2,
Isx, Acd, Dcaf15, Cav1, Ywhaz, C1qtnf1, Pof1b, Hells, Clcnkb, Cox7c, Lmx1a, Twist1, Cdc7, Fbxl3, Bhlhe22, Tnni2, Bmp10, Mmachc, Zfp451, Prkch, Flt3, Sox14, Pcnt, Dock7, Mefv,
Eif4enif1, Tph1, Phactr1, Ndufs4, Cldn7, Scnn1g, Col5a2, Pdcd6ip, Tgm1, Pros1, Mark4, E2f2, Shh, Csnk2a2, Hacd1, Tarbp1, Zdhhc21, Spred1, Ly6a, Klk15, Tpcn2, Mpl, Ago2, Chchd7, Nav2,
Gk5, Cog5, Scfd1, Top2a, Trps1, Ap5m1, Acp2, Niban1, Ilrun, Ripk4, Rnf135, Pigq, Rnf5, Chsy1, Zfp91, Mov10, Clps, Hk1, Lama5, Ces2f, Ccdc183, Fmnl3, Awat1, Carmil3, Fam124a,
Efcc1, P3h1, Jag2, Flvcr1, Hbegf, Apc, Gas2l1, Hpgds, Col5a1, Dnajb7, Apobec1, Fah, Ttc7, Rock1, Sufu, Pik3cg, Map3k11, Ldlrad1, Ercc2, Dlgap1, Tbccd1, Tle4, Rasip1, Ntf5, Chrna2,
Fat3, Muc5b, Gapvd1, Spen, Drg1, Oca2, Msh3, Ercc8, Baz2a, Kprp, Plce1, Myo18a, Ankmy2, Wwtr1, Ppib, Stard7, Fa2h, Galnt13, Gab1, Grk2, Nanos2, Krt71, Rhd, Alas2, Larp6,
Ifnlr1, Rad54l2, Gjb3, Ogn, Lrp11, Rttn, Adamts20, Slc36a1, Ahdc1, Dst, Ten1, Sh3bgrl3, Rnf43, Rbm22, Spz1, Zdhhc2, Socs1, Rab38, Piezo1, Crx, Col3a1, Mpv17, Gp2, Adam17, Socs2,
Lrig1, Sox18, Nsdhl, Polh, Taco1, Krt76, Srr, Brca2, Abtb1, Il36rn, Lrrc8a, Fbxo25, Slc22a7, Cbfb, Prg4, Mybl1, Clptm1, St14, Vrk3, Jup, Pdxdc1, Cidea, Prdm6, Fbln5, Ctse,
Selenop, Kl, Jdp2, Slc13a4, Slc12a1, Ptprz1, Ctla4, Trim71, Card14, Clnk, Fryl, Ebf1, Plvap, Ptprb, Atr, Slc30a4, Grn, Hk3, Niban3, Mmp15, Elovl1, Thnsl2, Trp53inp2, Sowaha, Mdm2,
Lyst, Cilp, Brd4, Gm10851, Krt14, Pdgfrb, Gt(ROSA)26Sor, Dsc1, Plec, Nexmif, Cpq, Rhbdf1, Cnr1, Adamts3, F5, Gba1, 9930012K11Rik, Ppara, Vnn3, Tnfsf8, Icmt, Pllp, Ilk, Adgrl3, Ddb2,
Nck1, Rhbdf2, Pebp1, Cpne7, Fmo5, Zap70, Golph3, Fam185a, Pkd1, Lrrtm2, Aebp2, Asb1, Keap1, Chst2, Thop1, Gnas, Evpl, Abcb10, Prdm5, Otc, Ranbp17, Tanc1, Edc3, Smn1, Raf1,
Dsg4, Naa10, Plod3, Krt9, Gnaz, Asl, Gcnt1, Relb, Nsrp1, Tceal3, Capza1, Sting1, Mapk8, Mirc35hg, Jmjd6, Pdgfb, Cib4, Gnl2, 2610008E11Rik, Krtap17-1, Mki67, Rpl12, Lgi3, Fgfr1, Tent2,
Ppp1r15b, Gpr4, Zc3h8, Kyat3, Atp1a1, Fbn1, Itgb5, Fbxw18, Dgat2, Taf15, Mtmr11, Cyp27b1, Apoe, Fshr, Cox5b, Pds5b, Chd2, Trf, Krt6b, Ces1f, Erp44, Nipal2, Mecr, Frem1, Slc11a2,
Phrf1, Mmp11, Zfp111, Cyp4f39, Mink1, Art1, Fancc, Mme, Atg7, Atp1b1, Egfr, Snx3, Twf1, Mogs, Rbm38, Igf1r, Mc1r, Sos1, Slc15a1, Vps13b, Bub1b, Xpa, Sirpd, Pla2g4e, Kyat1,
B2m, Snhg14, Btnl4, Psph, Krt16, Arhgap10, Brwd1, Gsr, Itga6, Klf6, Eif4b, Ncoa2, Naglu, Vcan, Slc12a5, Grip1, Ift27, Far2, Mecp2, Tmem79, Slc11a1, P4ha1, Pfas, Gcdh, Zfp750,
Crh, Tmsb4x, Colgalt2, Hps1, Fgf23, Tnfaip8l1, Myb, Ppard, Mlkl, Mrap, Slc4a4, Il17c, Kit, Nfkb1, Actg1, Gli3, Skint2, Cnot4, Itpa, Atox1, Fxr1, Sar1b, Tmem209, Gars1, Tgm3,
Trpv3, Aebp1, Atp2a2, Casp2, Cdh11, Nfatc1, Flywch1, Fam81a, P3h3, Neil1, Akt1, Mapk7, Arid3a, Glmn, Hlx, Kat6a, Orai1, Mesd, Ntmt1, Rag1, Arrdc3

Set: MP_ABNORMAL_SKIN_MORPHOLOGY
any structural anomaly of the membranous protective covering of the body
Exact source: MP:0002060
